Disease: spermatogenic failure 88
Species: Xenopus tropicalis
Database: Alliance of Genome Resources disease annotations
Description: A spermatogenic failure characterized by nonobstructive azoospermia due to prepachytene meiotic arrest of sperm that has material basis in homozygous or compound heterozygous mutation in the KASH5 gene on chromosome 19q13.33.
Identifier: DOID:0070587
Synonyms: SPGF88
Parent terms: is a autosomal recessive disease; is a spermatogenic failure
Evidence codes: IEA electronic annotation

Associated genes (1):
- kash5 (KASH domain containing 5): implicated via orthology, IEA based on KASH5 (Hsa)
